# adenyl-nucleotide exchange factor activity

Organism: Candida albicans SC5314
Source: Gene Ontology annotations
Aspect: molecular function
Evidence codes: IBA biological aspect of ancestor; IDA direct assay

Binds to and stimulates the hydrolysis and exchange of adenyl nucleotides by other proteins.

Genes annotated directly (1):
- MSI3 (adenyl-nucleotide exchange factor): enables, IDA PMID:37173314; IBA

Genes annotated directly: enables, IBA (4):
- CAALFM_C600760WA (uncharacterized protein)
- CAALFM_CR08350WA (uncharacterized protein)
- MGE1 (Mge1p)
- SNL1 (Snl1p)

Identifier: GO:0000774
Parent terms: is a ATPase regulator activity
